# CXCL5

Organism: Homo sapiens
Source: Harmonizome dataset Guide to Pharmacology Protein Ligands of Receptors
Set type: ligand (protein)
Association: receptor-ligand (protein) associations by expert curation
Measurement: association by literature curation

chemokine (C-X-C motif) ligand 5. This gene encodes a protein that is a member of the CXC subfamily of chemokines. Chemokines, which recruit and activate leukocytes, are classified by function (inflammatory or homeostatic) or by structure. This protein is proposed to bind the G-protein coupled receptor chemokine (C-X-C motif) receptor 2 to recruit neutrophils, to promote angiogenesis and to remodel connective tissues. This protein is thought to play a role in cancer cell proliferation, migration, and invasion. [provided by RefSeq, May 2013] (NCBI Entrez Gene Database, 6374)

Genes (1):
CXCR2

Link: http://www.guidetopharmacology.org/GRAC/LigandDisplayForward?ligandId=6374
